Organism: Mus musculus
Source: miEAA, GO Annotations indirect mature

microRNAs (1):
mmu-miR-17-5p

microRNA set: lipid hydroperoxide transport (GO:1901373)
